Relations of Homo sapiens WARS2 in MSigDB transcription factor motif sets, through Pathway Commons

WARS2 has its expression controlled by ALX1; MIF; POU6F1; RFX1; SP1; STAT6; TCF3; TRAF4.